# negative regulation of cellular response to testosterone stimulus (GO:2000655)

Organism: Homo sapiens
Source: miEAA, GO Annotations indirect mature

microRNAs (37):
hsa-let-7c-5p, hsa-miR-124-3p, hsa-miR-126-3p, hsa-miR-128-3p, hsa-miR-132-3p, hsa-miR-133b, hsa-miR-138-5p, hsa-miR-142-5p, hsa-miR-155-3p, hsa-miR-155-5p, hsa-miR-181a-5p, hsa-miR-181b-5p, hsa-miR-181c-5p, hsa-miR-192-5p, hsa-miR-199a-5p, hsa-miR-199b-5p, hsa-miR-200c-3p, hsa-miR-204-5p, hsa-miR-215-5p, hsa-miR-216a-5p, hsa-miR-217-5p, hsa-miR-22-3p, hsa-miR-221-3p, hsa-miR-23b-3p, hsa-miR-29c-3p,
hsa-miR-331-3p, hsa-miR-34a-3p, hsa-miR-34a-5p, hsa-miR-373-3p, hsa-miR-4474-5p, hsa-miR-449a, hsa-miR-449b-5p, hsa-miR-520c-3p, hsa-miR-543, hsa-miR-548at-5p, hsa-miR-9-5p, hsa-miR-92a-3p
